Organism: Mus musculus
Source: Mouse Genome Informatics, Mammalian Phenotype annotations of single-gene genotypes

Genes whose perturbation gives this phenotype (4):
- Wnt7a (WNT family member 7A): Wnt7a<tm1Amc>/Wnt7a<tm1Amc> PMID:9790192
- sho (shorthead): sho/sho PMID:13893329
- Kif19a (kinesin family member 19A): Kif19a<tm1Noh>/Kif19a<tm1Noh> PMID:23168168
- Foxc1 (forkhead box C1): Foxc1<tm1Blh>/Foxc1<tm1Blh> PMID:16412416

Further genes annotated to more specific terms (13):
Pax2, Vgf, Safb, Mcidas, Foxj1, Emx2, Gmnc, Trp63, Pax8, Wnt9b, Postn, Tubb4b, Cbl

Phenotype: abnormal oviduct morphology
any structural anomaly of the tube through which the ova pass from the ovary to the uterus
Identifier: MP:0003574
Synonyms: abnormal fallopian tube morphology; abnormal salpinges morphology; abnormal salpinx morphology; abnormal salpinx uterina morphology; abnormal tuba fallopiana morphology; abnormal tuba fallopii morphology
Parent terms: is a abnormal internal female genitalia morphology
Child terms with annotated genes: absent oviduct (3); abnormal oviduct size (9); abnormal oviduct epithelium motile cilium morphology (5)
